Organism: Mus musculus
Source: miEAA, GO Annotations indirect mature

microRNAs (13):
mmu-miR-9-5p, mmu-miR-129-5p, mmu-miR-758-3p, mmu-miR-3065-5p, mmu-miR-1b-5p, mmu-miR-665-3p, mmu-miR-24-3p, mmu-miR-329-3p, mmu-miR-425-5p, mmu-miR-124-3p, mmu-miR-362-3p, mmu-miR-27b-3p, mmu-miR-489-3p

microRNA set: dystrobrevin complex (GO:0016014)
